# positive regulation of Wnt signaling pathway

Organism: Mus musculus
Source: miEAA, miRPathDB GO Biological process mature

microRNAs (2):
mmu-miR-291a-5p, mmu-miR-291b-5p
